peptidyl-histidine methylation (GO:0018021)
Homo sapiens, miEAA, GO Annotations indirect mature

microRNAs (21):
hsa-miR-1227-3p, hsa-miR-128-3p, hsa-miR-216a-3p, hsa-miR-30a-5p, hsa-miR-30b-5p, hsa-miR-30c-5p, hsa-miR-30d-5p, hsa-miR-30e-5p, hsa-miR-3160-3p, hsa-miR-320a-3p, hsa-miR-34a-5p, hsa-miR-3681-3p, hsa-miR-4252, hsa-miR-4487, hsa-miR-455-3p, hsa-miR-558, hsa-miR-642a-3p, hsa-miR-642b-3p, hsa-miR-6499-3p, hsa-miR-6516-5p, hsa-miR-6730-3p
